# glycolytic process from galactose

Organism: Rattus norvegicus
Source: Gene Ontology annotations
Aspect: biological process
Evidence codes: ISO sequence orthology

The chemical reactions and pathways resulting in the breakdown of galactose into pyruvate, with the concomitant production of a small amount of ATP.

Genes annotated directly (2):
- Galk1 (galactokinase 1): acts upstream of or within, ISO
- Galt (galactose-1-phosphate uridylyltransferase): acts upstream of or within, ISO

Identifier: GO:0061623
Parent terms: is a galactose catabolic process; is a glycolytic process through glucose-1-phosphate
